HP_ABNORMAL_TONGUE_MORPHOLOGY
Homo sapiens, MSigDB 2026.2.Hs, Human Phenotype Ontology

Abnormal tongue morphology. Any structural anomaly of the tongue. []

Exact source: HP:0030809

Members (397):
CDC42BPB, HYMAI, TCTN3, KDM2B, PDE6D, NCF1, RPL17, BAZ1B, GPC4, MORC2, KRT5, PDE11A, ENG, TXNDC15, TBCK, PRR12, GLB1, RSPO2, FKRP, FKBP6, FLNA, AMOTL1, TBX15, KY, FBXO28,
VAC14, IPO8, ALX3, SAA1, TARDBP, SOD1, IRF6, CRPPA, IDUA, GUSB, SLC26A4, TMEM237, DYNC2I2, TG, TELO2, BORCS8, CLTRN, MAN2B1, PIGW, PLCB4, SH3TC2, GTF2IRD2, NFIX, PIGB, C2CD3,
MYMX, AMPD2, LHX4, DNMT3B, NXN, KMT2D, DYNC2H1, KCNQ1, RAB3GAP1, FUS, PRRX1, KIF7, HS2ST1, PROP1, CC2D2A, HRAS, DAO, HLA-B, RMRP, MBD5, NEU1, ECM1, TMEM216, COL7A1, GPR101,
PIGS, TRIM37, GRHL3, SMO, ARSB, SLC6A19, FIG4, KCNH1, CCNF, WNT5A, RFC2, RUNX2, TAF1, VPS13A, POMT2, FZD2, FAM111A, RBBP8, MCTP2, WNT10A, PQBP1, DYNC2I1, FOXG1, TREM2, CLIP2,
POU4F1, SRPX2, DHX30, ACVRL1, SQSTM1, UHRF1, GTPBP1, DOK7, DUOXA2, KDM5C, RBM10, HEXB, RPGRIP1L, NKX2-1, DVL1, AMN, ADNP, SPOUT1, FIBP, OCA2, NEFL, DNAJC30, EDN1, ERBB4, HLA-DRB1,
SBF2, TBL2, TSHB, VAPB, KCNJ11, POMT1, MATR3, CSPP1, TAF4, TCTN1, NKX2-5, INSR, THRA, NOP56, MGAT2, IL36RN, FEM1B, BCR, PFN1, SETBP1, POMGNT1, PTH1R, GSN, DUOX2, FAM20A,
TRMU, LMNB1, MEF2C, LARGE1, GAA, CUL4B, PRKAG2, MKS1, METTL27, CACHD1, NFASC, LMNA, LMBRD1, IGHMBP2, DCTN1, GNPTAB, IYD, TMEM270, SLC5A5, BTK, RAB3GAP2, SLC25A24, CLIC2, MFN2, HELLS,
CSNK2A1, VPS13B, ALG3, FBXO11, SLC35C1, MED16, SEPHS1, POMK, BMP4, RPGRIP1, CHCHD10, SOX9, UBQLN2, COG7, AIP, PEX16, LRRC7, FRAS1, TBC1D32, EHMT1, KDM6B, PIK3C2A, SREBF1, BUD23, KRT6A,
NEK9, PLAGL1, ADGRG1, CSNK2B, HMBS, MMACHC, PABPN1, POLR1B, GTF2I, UNC13A, SPTLC1, POLR1D, ERLIN2, KCNN3, ATRX, VCP, ACTB, TMEM231, SLC39A4, TGDS, LIFR, GNE, PAX8, MUSK, REV3L,
MED13L, GTF2IRD1, CFAP410, GTPBP2, PI4KA, CRKL, SMPD1, TBK1, CCDC22, SET, DVL3, CUBN, ELN, H4C5, KRT14, RAB34, KCNH5, DLK1, TAF15, WDR35, ARID2, GRIP1, AP1S3, GLE1, MSL2,
POGZ, TCTN2, RNF125, HESX1, PSMB8, TCOF1, RPS6KA3, AFF4, MMP1, RALGAPA1, OPTN, TSHR, GMPPB, PLXND1, RNU2-2, EIF4H, GPC3, OFD1, CHMP2B, RNU4-2, KCNQ1OT1, EXOSC3, AGA, KCNMA1, PIK3CA,
PANK2, FAM149B1, AFF3, KIAA0753, B9D1, SLC37A4, FOXE1, ALG8, GNAI3, FRG1, MID1, ZRSR2, NDC1, IGF2, ZFX, CPLANE1, ANG, SNIP1, FREM2, PRKAR1A, GJB2, RTL1, INPP5E, MAPK1, HNRNPA1,
SPTBN1, PTEN, ATP6V1B2, COL2A1, LMNB2, COG1, SMARCB1, PTDSS1, ROR2, GRIK2, MAN2C1, SLC35B2, IFT80, MED25, HNRNPK, ALG6, SLC52A3, LHX3, DHCR7, TRIP11, NEK1, ZNF699, TMEM67, ATXN2, NEFH,
IFT140, PRPH, CPSF3, MEG3, VPS37D, PKP1, MYMK, PEX1, ZMPSTE24, TMEM107, PTPN22, TPO, CDKN1C, ARID1A, RIPK4, SGCG, CEP120, UBE3A, SLC46A1, B9D2, ECEL1, CHD6, MT-TE, DDX59, FUCA1,
CEP290, POLR1C, POP1, GLT8D1, GNS, SNX14, RERE, SCNM1, ABCC8, LIMK1, POU1F1, LAMA2, IL6ST, SMAD4, SNRPB, OTX2, VPS33A, ZBTB24, DNM1, HDAC9, P4HA2, ZFP57, ANXA11, CDCA7, LRP12,
TOPORS, LIMS2, FAM20C, COL11A1, STX1A, GDF2, TBX22, IDS, GLI3, TRA2B, CCDC47, SMARCA4, COL11A2, FDX2, EDNRA, SOX5, FTO, ALPK3, CNTNAP2, IKZF2, NRXN1, TRAF3IP2
